ISYNA1 (Homo sapiens): relations recorded in MSigDB transcription factor motif sets

ISYNA1 has its expression controlled by FOXO4; HSF1; LMO2.